# early endosome to late endosome transport

Organism: Caenorhabditis elegans
Source: Gene Ontology annotations
Aspect: biological process
Evidence codes: IBA biological aspect of ancestor; IEA electronic annotation; IMP mutant phenotype; ISS sequence or structural similarity

The directed movement of substances, in membrane-bounded vesicles, from the early sorting endosomes to the late sorting endosomes.

Genes annotated directly (5):
- sorf-1 (Suppressor of organelle fusion 1): involved in, IEA; ISS
- sorf-2 (Suppressor of organelle fusion 2): involved in, ISS
- sand-1 (Vacuolar fusion protein MON1 homolog): involved in, IMP PMID:17203072
- ego-2 (BRO1 domain-containing protein): involved in, IBA
- rbc-1 (RAVE complex protein Rav1 C-terminal domain-containing protein): involved in, IBA

Identifier: GO:0045022
Parent terms: is a vesicle-mediated transport between endosomal compartments
